Organism: Homo sapiens
Source: GenCC gene-disease validity submissions

Genes (1):
- TMEM240 (transmembrane protein 240): moderate (autosomal dominant, Ambry Genetics); strong (autosomal dominant, Genomics England PanelApp); strong (autosomal dominant, Labcorp Genetics (formerly Invitae)) PMID:25070513 PMID:30522958; supportive (autosomal dominant, Orphanet) PMID:25070513; 2 more

Disease: spinocerebellar ataxia type 21
Identifier: MONDO:0011833
